Organism: Homo sapiens
Source: Harmonizome dataset GO Molecular Function Annotations 2023
Set type: molecular function
Association: gene-molecular function associations from curated gene annotations
Measurement: association by literature curation

Genes (16):
- MINDY4 (MINDY lysine 48 deubiquitinase 4)
- MINDY1 (MINDY lysine 48 deubiquitinase 1)
- USP7 (ubiquitin specific peptidase 7)
- USP9X (ubiquitin specific peptidase 9 X-linked)
- DESI1 (desumoylating isopeptidase 1)
- ATXN3 (ataxin 3)
- USP27X (ubiquitin specific peptidase 27 X-linked)
- USP15 (ubiquitin specific peptidase 15)
- OTUD5 (OTU deubiquitinase 5)
- MINDY4B (MINDY family member 4B)
- USP36 (ubiquitin specific peptidase 36)
- OTUD7B (OTU deubiquitinase 7B)
- USP13 (ubiquitin specific peptidase 13)
- MINDY3 (MINDY lysine 48 deubiquitinase 3)
- MINDY2 (MINDY lysine 48 deubiquitinase 2)
- YOD1 (YOD1 deubiquitinase)

Gene set: K48-linked deubiquitinase activity
Hydrolysis of Lys48-linked ubiquitin unit(s) from a ubiquitinated protein. (Gene Ontology, GO_1990380)
Link: http://amigo.geneontology.org/amigo/term/GO:1990380
